developmental and epileptic encephalopathy 25
Xenopus tropicalis, Alliance of Genome Resources disease annotations

A developmental and epileptic encephalopathy characterized by onset in early infancy of refractory seizures, global developmental delay with intellectual disability, persistent neurologic symptoms, and dental anomalies that has material basis in homozygous or compound heterozygous mutation in the SLC13A5 gene on chromosome 17p13.

Identifier: DOID:0080453
Synonyms: DEE25; developmental and epileptic encephalopathy 25 with amelogenesis imperfecta; early infantile epileptic encephalopathy 25; early infantile epileptic encephalopathy 25 with amelogenesis imperfecta; EIEE25; SLC13A5 citrate transporter disorder
Parent terms: is a early infantile epileptic encephalopathy; is a autosomal recessive disease; is a developmental and epileptic encephalopathy
Evidence codes: IEA electronic annotation

Associated genes (1):
- slc13a5 (solute carrier family 13 member 5): implicated via orthology, IEA based on SLC13A5 (Hsa)
